Organism: Mus musculus
Source: miEAA, GO Annotations indirect mature

microRNAs (10):
mmu-miR-340-5p, mmu-miR-124-3p, mmu-miR-17-5p, mmu-miR-181a-5p, mmu-miR-26a-5p, mmu-miR-301b-3p, mmu-miR-153-3p, mmu-miR-15a-5p, mmu-miR-19b-3p, mmu-miR-297a-5p

microRNA set: presynaptic endocytic zone membrane (GO:0098835)
